Transcription factor: ZNF66 (zinc finger protein 66)
Species: Homo sapiens
Database: ChEA3 tissue library, colon
Content: genes co-expressed with the factor in samples of this tissue

Co-expressed genes (300):
LRRC57, ZNF665, GRAMD4P3, CA5A, AC073065.3, ZNF347, ZNF70, ZBTB8A, GEMIN6, RP11-153I24.5, ZNF556, KCNJ6, ZNF793, GABPB2, C15orf40, RP11-536C10.3, ZNF850, ZNF506, ZNF426, ZNF585B, TAF8, XPNPEP3, CTD-2521M24.4, ZNF554, ASTN2,
RPS6KA5, IGHVII-30-43, ADAMTSL3, BORCS8, ZNF766, ZNF383, WDR31, ZBTB25, RP11-307A17.2, METTL21A, CTC-539A10.7, ZBTB8B, SLC35E3, NKAP, RP4-701O16.5, ZNF490, MROH7, TRIM72, MYLK3, HELB, RP11-124D2.7, C5AR2, KIAA1328, CRX, E2F3P2,
ZNF26, YIPF4, MAB21L3, FAM221A, TMEM192, RP11-566K19.12, CFAP97D1, ZNF283, AL136097.1, TMEM212, RP11-570L14.1, ZNF726, RP11-208P4.1, SAG, AGO3, PCDHGA6, AL354828.1, CDHR4, TMEM45A, TSPAN10, AC111200.2, NEDD4, CNKSR3, PCDH11Y, FUT8,
KPNA5, RIMS2, WDPCP, AC110926.4, AP1M1, AC005176.2, ATXN3, AS3MT, CFAP54, IRGQ, RP11-331G2.6, SHISA9, CEACAM22P, STAC2, ZNF8, HNRNPA1P40, ZNF90, PGM5P2, SFT2D2, PRSS27, ZNF382, RP11-47I22.4, PCSK5, SPMIP5, PGBD4,
RILPL2, PACRGL, DNAAF1, SLC27A5, CCDC90B, HEMK1, MTO1, ODF2L, SLC36A2, FLG2, REXO1L1P, ASB3, FTO, AC019109.1, CYP3A43, AC004813.1, ZNF713, LDHBP1, BTBD19, IAPP, GOLGA6L22, NPFFR1, SVOP, TMEM182, CFAP74,
CTRC, DNAJC5B, TRIM73, ZNF527, RNF115, TARM1, SCAI, ZNF791, ARL10, LRCH3, CCDC122, ZNF431, SPACA9, P2RX5-TAX1BP3, XKR4, RP11-586D19.1, RNF222, HOGA1, MTFMT, AC109486.1, ZNF891, MORC4, WTIP, AF111168.1, MYT1L,
HAP1, FAM228B, GTF2IRD2, NME7, SLC60A2, C12orf76, USP8, MTND2P12, FSIP2, MLANA, SLC26A8, NANOG, BOLL, AC017081.1, AC017081.3, FBXL18, TBC1D8B, BLOC1S6, CCDC150, CHST12, HNRNPA1P54, ZNF765, GATD1, MPV17L, ZDHHC24,
RP11-624J6.2, ATP9B, ZNF677, ZNF101, KLF2P4, CYP4F8, DIRAS2, C2orf81, LYRM4, HMGB1P39, CCDC125, ZNF567, SOD2, AC156455.2, METTL2B, GFOD2, USP33, MORN3, ABCA13, TMEM116, HTN3, RP11-2I17.1, MTCO1P25, ANKLE2, TRIM41,
INGX, SEPTIN7P2, KYNU, ZNF843, RP11-10O17.1, PSMD9, FRRS1L, RP11-77H9.1, DNAL1, ORAI2, CA5B, FAM74A4, SSTR2, TCF23, SKINT1L, ZNF445, MAP1LC3C, ELMOD1, CYSLTR1, LAMB4, INTU, PCDHA9, TRUB2, RP11-231P20.2, RIPPLY3,
FRK, MAS1, RP11-15G8.1, FAM153CP, SCAND2P, TTC7B, ZNF724, RPS6P20, CTD-2542C24.2, RPAP2, NIFKP4, RNFT2, OPA3, MIPOL1, ZNF583, ZSCAN30, KIAA2012, LIN28A, TERB1, CCR4, TMEM266, SMAD2, ARIH2OS, KCNG4, CTC-281F24.3,
TRMT9B, ACBD7, FAM241A, KCNB1, AC008565.1, DENND2C, HERC2P8, CLN5, IGHVII-44-3, DNTTIP2, ZC3H8, STK33, ZNF670-ZNF695, FAM221B, DNAJC10, CYP1A2, SBF2, RP11-814E24.1, FEM1A, HYPK, ZNF844, ZNF7, CCDC158, TRAPPC2, KRT26,
ORC4, ATP6V0A2, HINFP, AC079753.4, ZNF562, HERC2P5, DHODH, LYRM7, EYS, PXMP4, PCYT1B, ELOCP33, KCNE4, CACNA1A, GPR82, HHLA1, MIR9-1HG, LCA5L, BBS5, HTN1, SYNPO2L, OLA1P3, OLAH, QTMAN, FAM227A
